# AUACCAG

Organism: Rattus norvegicus
Source: miEAA, miRBase Seed family mature

microRNAs (1):
- rno-miR-1949
